Organism: Sus scrofa
Source: Gene Ontology annotations
Aspect: biological process
Evidence codes: IEA electronic annotation

Genes annotated directly (1):
- EPHB2 (EPH receptor B2): involved in, IEA

GO term: neuron projection retraction
The organization process which results in the disassembly (either partial or complete) of constituent parts of a neuron projection. A neuron projection is a prolongation or process extending from a nerve cell, e.g. an axon or dendrite.
Identifier: GO:0106028
Synonyms: neuron projection disassembly
Parent terms: is a neuron projection organization
